Transcription factor: TFAP2C (transcription factor AP-2 gamma) (part 11 of 11)
Species: Homo sapiens
Database: UniBind robust binding sites
Method: ChIP-seq peaks with a well-placed motif match, within 1000 bases of a transcription start site; from most of the collection's experiments

Genes with a site, most supported first, continued:
LOC124906140, RN7SL635P, LINC03050, ENSG00000235495, ENSG00000235968, ARHGAP25, PAIP2B, AC012366.1, ENSG00000204872, ACTG2, RNA5SP97, ENSG00000279201, ENSG00000228209, LRRTM1, ENSG00000229560, RNU6-685P, DNAH6, ENSG00000270532, GNLY, ENSG00000229498, ENSG00000287628, RNF103-CHMP3, AC092651.3, MIR4435-1, MIR4780,
ENSG00000288734, MIR4436A, ENSG00000290104, ENSG00000265897, KMT5AP2, GXYLT1P7, ENSG00000232594, ENSG00000233105, TRIM51JP, SNRNP200, ITPRIPL1, AC092636.1, AFF3, AC092667.1, LINC01104, RPL31, AC016738.1, AC018730.1, AC018802.2, LINC02946, ENSG00000235522, AC018878.1, AC016994.1, SULT1C3, ENSG00000271284,
AC017002.6, ENSG00000225496, AC012442.2, AC012442.1, NT5DC4, LOC124907871, IL1RN, PGM5P4-AS1, AC104653.2, LINC01191, AC110769.1, LOC124906194, LOC102723413, AC009303.3, EN1, AC073257.1, ENSG00000235491, ENSG00000288524, AC010976.1, MYO7B, ZFP91P1, RPL14P6, RNA5SP103, ENSG00000231240, POTEF,
MED15P9, ENSG00000230756, NOC2LP1, ENSG00000223349, ENSG00000290700, ENSG00000281159, LOC124900527, POTEE, ENSG00000285819, RAB6D, AC073869.5, MTCO1P18, ENSG00000214077, ENSG00000232742, MIR4784, AC093787.2, ENSG00000226886, AC010974.1, RNU6-579P, RN7SKP154, AC068492.1, TEX41, AC079248.1, ENSG00000279876, ENSG00000226340,
ENSG00000224337, AC104777.1, AC012066.2, TUBAP13, RPRM, ENSG00000228837, ENSG00000230562, UPP2-IT1, BAZ2B, TBR1, EIF3EP2, SCN1A, ENSG00000236107, FASTKD1, MYO3B, CYBRD1, LOC100289479, ENSG00000213148, ENSG00000237617, AC016751.2, AC009336.1, ENSG00000279205, LOC105373757, ENSG00000227241, AC093911.1,
AC009478.1, SCHLAP1, AC068196.1, KRT8P10, ENSG00000289205, ENSG00000233996, STAT4-AS1, CAVIN2, TMEFF2, GLULP6, AHCYP5, DNAH7, RFTN2, ENSG00000237166, NIF3L1, PPIL3, CFLAR-AS1, CASP10, RPS2P16, CDK15, KIAA2012, AC079354.3, NOP58, ENSG00000289490, ENSG00000225216,
ENSG00000237892, ENSG00000228111, ENSG00000237194, ACADL, CPS1, RNA5SP119, ENSG00000177261, AC092844.1, LINC01963, AC012513.1, RPL37A, RPL37A-DT, PSMB3P2, TNP1, RN7SKP43, RUFY4, MIR26B, WNT10A, ENSG00000232789, DES, AC053503.4, SPEGNB, ASIC4, LOC105373888, ENSG00000231802,
ENSG00000224121, ENSG00000234193, LINC01807, RN7SKP283, RNU6-268P, ENSG00000235013, ENSG00000251485, AC068134.2, CHRNG, KCNJ13, SNORC, AC114812.2, ENSG00000279218, AC114814.1, AC064874.1, ENSG00000222449, AC104667.1, MIR4441, HDAC4-AS2, AC023787.2, LINC02991, AC079612.2, ENSG00000276949, TANAR, ENSG00000225521,
RNA5SP122, RTP5, DEFB132, TGM3, TGM6, TMEM239, GNRH2, ENSG00000288577, AL139350.1, PRND, LINC00654, ENSG00000225640, ENSG00000215589, LRRN4, AL118505.1, MIR8062, ENSG00000276385, LAMP5-AS1, BTBD3-AS1, AL109838.1, LOC102606466, AL133331.1, SPTLC3, ENSG00000226229, RNU7-137P,
ENSG00000199719, AL049646.1, ENSG00000236474, EEF1A1P34, AL136090.1, ENSG00000243810, ENSG00000258197, ENSG00000233492, CSTL1, CST9L, LOC124904965, ENSG00000286117, CST1, LINC01721, LOC284798, ENSG00000227379, ENSG00000228593, ENSG00000227195, ENSG00000282995, RNA5SP532, RNA5SP528, LINC00028, MCTS2, MIR3193, COX4I2,
LOC101929698, AL133343.1, BPIFB2, BPIFB3, BPIFA4P, RPL12P3, EDEM2, ENSG00000261582, ENSG00000272897, ENSG00000219608, CNBD2, NNAT, LBP, AL391095.3, SNORA71E, AL035251.1, AL009050.1, RNA5SP484, LOC124900463, RNU6-1251P, ENSG00000215467, R3HDML, AL117382.2, KCNK15, LOC105372630,
SLPI, RBPJL, AL031663.3, WFDC2, LOC107987282, SPATA25, ENSG00000215452, AL133520.1, MIR3616, ENSG00000224565, RPL35AP, ENSG00000215448, AL357558.3, ENSG00000287335, ENSG00000276923, AL137078.2, ENSG00000226284, ENSG00000231878, KRT18P4, RN7SL636P, RPSAP1, LINC01429, LINC01524, ENSG00000234821, ENSG00000236352,
AL160413.1, ENSG00000235594, RTF2, AL157414.2, AL035541.1, AL139349.1, ENSG00000274491, ENSG00000275069, ENSG00000232925, AL035250.2, PHACTR3-AS1, CDH26, ENSG00000289236, MIR4758, AL499627.2, AL450469.1, LINC00659, AL353658.2, ENSG00000279610, ABHD16B, RNU1-134P, MIR941-4, MIR941-5, AL121581.2, IL9RP5,
ENSG00000286146, ENSG00000270533, RBM11, GAPDHP16, AF127577.3, ASMER1, AP001172.1, LINC01549, ENSG00000279648, ENSG00000271486, NCAM2, LINC00158, RPL10P1, AJ006995.1, LOC124905065, LINC00189, ENSG00000237138, USF1P1, LOC124905013, LINC00310, LINC00160, ENSG00000226054, RPL3P1, RNU6-696P, DSCR9,
DSCR4, DSCR8, DSCR10, LOC100288590, AP001434.1, ENSG00000231123, KCNJ15, ENSG00000231231, LINC00114, RPSAP64, SNORA62, ENSG00000289445, ENSG00000237609, ENSG00000235701, ENSG00000276873, JCADP1, AL773573.1, ENSG00000280109, ENSG00000251778, TMEM97P1, DNMT3L, AP001062.3, TSPEAR-AS1, KRTAP10-1, KRTAP10-2,
KRTAP10-4, KRTAP10-6, KRTAP12-2, AL844908.2, LINC00165, LINC00334, MIR6815, ENSG00000205424, AP001476.2, FTCD-AS1, FTCD, AP001469.1, RPL18AP2, ENSG00000215270, AC007666.2, MIR648, ENSG00000235617, FAM247B, DGCR6, ENSG00000283809, AC004471.2, SLC25A1, RPL34P35, ENSG00000230485, SEPT5-GP1BB,
RPL7AP70, RPL8P5, MIR1306, CCDC188, LINC02891, ENSG00000290950, AC007731.3, ENSG00000290981, ENSG00000229107, HIC2, CCDC116, RNA5SP493, ENSG00000253823, ENSG00000225741, ENSG00000263366, ENSG00000224465, ENSG00000254308, IGLV6-57, IGLV11-55, IGLVIV-53, ENSG00000286129, IGLV1-47, IGLV7-46, ENSG00000232603, IGLV2-28,
ENSG00000275772, IGLV3-10, IGLV3-9, ENSG00000289120, IGLL5, IGLJ5, FBXW4P1, RN7SL263P, RPS10P30, AP000345.2, ENSG00000275609, RGL4, AL022323.2, ENSG00000231466, ENSG00000231369, LINC02554, ENSG00000230051, ENSG00000227838, MN1, LOC105372988, LIF-AS1, RNU6-564P, AC004832.4, AC004832.5, LOC105372990,
LOC107985579, AC005005.3, ENSG00000254835, ENSG00000227813, SYN3, LARGE1-AS1, ISX, MIR3909, APOL1, LOC100500719, AL022313.3, LL22NC01-81G9.3, ELFN2, ENSG00000278948, MIR6820, SOX10, PICK1, AL021707.9, APOBEC3B-AS1, LOC107985563, SYNGR1, ENSG00000235647, JTBP1, AL035658.1, MIR6889,
SNU13, C22orf46P, RRP7A, LINC01639, BX546033.1, PNPLA5, PARVG, LINC00207, BX324167.2, MIR4763, MIRLET7B, TTC38, BX284656.1, BX284656.2, LINC01310, Z82202.1, Z97192.1, ENSG00000214727, ENSG00000236867, LOC105377205, AL117328.2, AL022328.3, CR559946.2, KLHDC7B-DT, ENSG00000289947,
CPT1B, RABL2B, RPL23AP82, CHL1, ENSG00000224318, MIR4790, AC026202.1, AC023481.1, AC034187.1, SRGAP3, SRGAP3-AS4, ENSG00000235338, ENSG00000180385, ENSG00000276678, ENSG00000224771, LINC00606, ENSG00000225026, CAND2, TPRXL, RNU6-905P, CCDC174, AC087591.1, AC090948.1, RNU7-10P, ENSG00000233133,
ENSG00000213383, KCNH8, ENSG00000236380, NPM1P23, ENSG00000238225, LINC01985, OSBPL10-AS1, MIR548AY, TRIM71, AC097359.3, ENSG00000237982, SLC22A14, DLEC1P1, XIRP1, AC122683.1, LOC105377043, ENSG00000287415, ENSG00000252409, RPL7AP83, HHATL-AS1, AC006059.4, CCDC13-AS1, AC092042.4, MIR138-1, AC006058.1,
ENSG00000280435, LINC01988, KIAA1143, KIF15, ENSG00000252410, ENSG00000224094, CCR1, UQCRC2P1, CCRL2, CCR5AS, LINC02009, LRRC2-AS1, ENSG00000288718, FAM240A, PRSS50, ENSG00000238013, ENSG00000236409, AC137630.2, ENSG00000285416, AC121247.1, SEMA3G, UQCC5, SNORD19, ENSG00000252787, ENSG00000280904,
ENSG00000271137, ITIH3, ENSG00000279144, SELENOK, ENSG00000289063, RPS15P5, DNAH12, ENSG00000239801, KRT8P35, SYNPR, SNTN, ENSG00000241572, PRICKLE2-AS3, MAGI1-IT1, AC098969.1, SAMMSON, AC105265.3, CCDC137P2, CCDC137P1, LINC00870, CNTN3, MYLKP1, DUX4L26, RPL23AP49, ENSG00000213450,
MIR4795, RNU6-873P, AC109129.1, RNU6-712P, RNU6-488P, AC106719.1, RNU6-26P, ENSG00000243495, RDUR, ZPLD1, IFT57, LINC00488, AC063923.2, DPPA2, ENSG00000289358, CD96, TMPRSS7, RPS10P4, AC093010.2, ZBTB20-AS5, MIR4447, ENSG00000242816, CD80, ROPN1, RNU6-230P,
MIR5092, AC063919.1, AC063919.2, UROC1, NUP210P1, AC112482.2, AC133681.1, PODXL2, ENSG00000285600, KBTBD12, DNAJB8-AS1, RN7SL698P, AC112484.3, ENSG00000290242, ENSG00000290001, COPG1, RPL32P3, EFCAB12, RHO, CARMIL2P1, GSTO3P, ENSG00000284095, TF, SDHBP1, ENSG00000242244,
AC016933.1, AC108727.2, RPL31P21, LOC105374134, HLMR1, AC131210.1, ENSG00000244358, ENSG00000279320, ENSG00000241202, ZIC4, ENSG00000242440, ENSG00000243347, CPB1, ENSG00000242791, ENSG00000289524, ERICH6, ERICH6-AS1, LOC101928105, AADACP1, ENSG00000239941, ENSG00000290079, LINC03109, RPL21P42, ENSG00000240048, RNA5SP146,
PTX3, RN7SKP46, ENSG00000244009, RNU7-136P, ARL14, LOC124900554, EEF1GP4, ENSG00000214210, ENSG00000220343, LRRC31, RNU4-38P, ENSG00000213174, RNU6-348P, TMEM212, TNFSF10, LINC02068, ACTG1P23, LINC00578, AC007953.1, LOC105374235, ENSG00000242068, ENSG00000241473, ENSG00000237806, AC125613.1, ENSG00000276690,
AC012081.1, LOC105374243, AC084211.1, RPL7L1P8, LAMP3, ENSG00000243584, CYP2AB1P, ABCC5-AS1, HTR3D, LINC01840, AC107294.1, AC107294.3, LIPH, NMRAL2P, LINC02052, ENSG00000226652, AC112907.1, ADIPOQ, RTP4, RTP2, ENSG00000228804, ENSG00000289331, ENSG00000290021, TPRG1, CLDN16,
GCNT1P3, OSTN-AS1, FGF12-AS3, ATP13A5, ENSG00000225473, OPA1, EEF1A1P23, LINC02048, GP5, ENSG00000232873, AC090505.2, AC124944.3, ARL8BP1, RN7SL738P, ENSG00000290054, BDH1, SDHAP4, RPL35A, ENSG00000232783, ENSG00000290936, AC139887.3, AC147067.2, AL136360.2, AL121750.1, ENSG00000278778,
AL121796.1, ENSG00000250986, STX18-IT1, LINC01587, ENSG00000284847, CFAP184-OT1, ENSG00000245468, PSAPL1, AFAP1-AS1, HMX1, FAM86KP, FAM86MP, AC105916.1, LINC00504, TAPT1, LDB2, ATP5MGP3, SOD3, LINC02357, AC024132.1, LINC02261, ENSG00000287389, ENSG00000250038, ENSG00000248685, ENSG00000251438,
RPL21P45, TLR6, ENSG00000224097, ENSG00000180610, RNA5SP159, LINC02265, ENSG00000250906, ENSG00000249216, ENSG00000251159, CORIN-AS1, LOC124900886, LNX1-AS1, EXOC1-AS1, AC013724.1, AC096588.1, LINC02271, ENSG00000289308, ENSG00000285711, ENSG00000270257, LOC100419046, ENSG00000162840, ENSG00000289942, PPBPP1, PF4, CXCL3,
EPGN, EREG, SDAD1-AS1, RPL36P8, ART3, ENSG00000234036, ENSG00000248128, BMP3, LOC391674, AC114781.2, RNU6-774P, AC104063.1, ENSG00000248019, ENSG00000249152, ENSG00000248750, ATOH1, ENSG00000249065, LRRC37A15P, TACR3, RNU6-351P, RRH, ENSG00000288913, ENPEP, ENSG00000289096, NEUROG2,
ANK2-AS1, LOC105377378, RNU6-119P, TRAM1L1, NDST3, ENSG00000230671, AC093752.3, NDNF, TRPC3, RPS26P23, AC108075.1, TUBAP10, ENSG00000289869, LINC02615, ENSG00000251345, ENSG00000248958, LINC02377, AC096711.2, AC093916.1, LOC105377438, AC018680.1, PCDH18, AC131956.2, SLC7A11, ENSG00000248795,
ENSG00000179967, LOC124900188, ENSG00000249302, ENSG00000286320, MGAT4D, ENSG00000280262, LINC02432, ENSG00000249806, ENSG00000279845, ENSG00000279376, LINC02507, MIR4799, MAB21L2, ENSG00000250350, AC097375.1, AC079340.1, RPS14P6, FGG, NPY2R, ENSG00000250538, AC104083.1, CTSO, NUDT19P5, LOC101928007, AC098679.1,
FAM218A, LINC01179, TLL1, ENSG00000289249, HPF1, ENSG00000250082, LOC124900869, ENSG00000249525, AC093849.1, ENSG00000286039, ENSG00000288776, HAND2, LOC105377543, LINC02268, HPGD, ENSG00000251584, AC108169.1, ENSG00000177822, AC108142.1, ENSG00000283355, LINC02363, LINC01093, KLKB1, AC107050.1, ENSG00000249747,
AC108046.1, COPS3P1, FAUP3, TRIML1, AC105924.1, MIR4456, TPPP, ENSG00000289088, AC122719.3, LOC124900931, AC122719.2, ENSG00000287486, MIR6075, ENSG00000271119, ENSG00000248126, AC126768.3, AC010634.1, LINC02145, AC122710.2, LOC105374642, AC025174.1, LINC02199, LINC02221, LINC02212, ENSG00000251548,
NENFP3, LOC124900197, RPL36AP21, PRDM9, TRPC6P9, LINC02899, AC022140.1, PURPL, AC008825.1, ENSG00000259786, ENSG00000270495, RN7SKP207, CDH6, RNU6-1079P, NPR3, LOC124900637, C1QTNF3, ENSG00000215156, ENSG00000248969, ENSG00000251591, AC008957.2, EGFLAM-AS5, AC010425.1, AC008964.1, LINC02104,
AC034222.2, ENSG00000240281, SELENOP, PRELID3BP5, AC008875.3, TUBAP14, ENSG00000224993, AC008808.2, GPX8, MIR449C, AC008940.1, ENSG00000237705, ACTBL2, ENSG00000250961, ENSG00000276945, RPL3P6, LOC643307, HTR1A, ENSG00000248803, TILRLS, ENSG00000253801, KGD4, BDP1, PTCD2, AC093278.2,
LINC02230, FOXD1, LINC02122, LINC01331, AC027338.2, VCAN-AS1, HAPLN1, ENSG00000289462, AC114971.1, ENSG00000289184, AC091826.2, AC008525.2, MEF2C, MEF2C-AS1, AC074132.1, AC093281.2, ARRDC3, AC026780.1, AC026780.2, ENSG00000278905, AC008840.1, GLRX, GGCTP1, LIX1, FAM174A,
FAM174A-DT, SLCO6A1, AC010406.1, PSMC1P5, RNU6-47P, ENSG00000249068, TSLP, ENSG00000249947, AC094104.1, AK3P4, LOC105379130, LINC02215, LOC107986448, LINC02240, AC116362.2, ENSG00000250603, LYRM7, ENSG00000234758, IL3, CSF2, ENSG00000250409, DDX46, C5orf24, DCANP1, IL9,
ENSG00000277859, ENSG00000248351, AC106791.2, ENSG00000287067, LRRTM2, SNORA74A, MZB1, ENSG00000249689, ENSG00000286403, AC113361.1, PFDN1, ENSG00000283155, ENSG00000283602, RPL36P11, PCDHB5, PCDHB12, PCDHGA2, PCDHGA3, PCDHGB1, AC005618.3, PCDHGB2, PCDHGB8P, AC005618.2, AC005753.3, ENSG00000280047,
AC008652.1, AC008700.1, POU4F3, AC011396.1, ENSG00000275871, MIR143, ENSG00000241112, ENSG00000241907, ARSI, ENSG00000286331, ATP6V1G1P5, SLC36A2, ENSG00000271494, MIR6499, KIF4B, SGCD, PPP1R2B, ENSG00000244331, AC025437.3, AC091979.1, AC091979.2, UBLCP1, ENSG00000288764, RNU4ATAC2P, TTC1,
FABP6, ATP10B, LINC02159, GABRG2, LOC102546299, ENSG00000253512, AC008708.1, ENSG00000254042, AC011389.2, MIR378E, C5orf58, LCP2, LOC100128059, KCNMB1, KCNIP1-OT1, KCNIP1-AS1, GABRP, RN7SL623P, LOC105377724, ENSG00000253683, ENSG00000288737, AC110011.1, ENSG00000253428, LINC01485, LOC102724551,
ENSG00000248293, AC008413.2, ENSG00000270839, THOC3, RGS14, ENSG00000213328, GRM6, ZNF879, AC109479.3, SPATA31J1, LTC4S, ENSG00000249412, AC034213.1, LOC100420514, BTNL8, RPL13P10, ENSG00000250900, ENSG00000247049, RACK1, SNORD95, AC008443.3, AL512308.1, ENSG00000230433, AL033381.1, FOXF2,
AL031768.1, ENSG00000280423, ENSG00000230438, ENSG00000232999, LOC124906551, SERPINB8P1, TUBB2BP1, PRP4K, AL138831.1, ENSG00000237716, DDERMMAL, ENSG00000260239, AL162718.1, AL034376.2, AL359643.2, F13A1, ENSG00000288860, AL137220.1, ERVFRD-1, ENSG00000290062, AL353152.2, RNU6-1114P, STMND1, RNU6-263P, AL357052.1,
ENSG00000225832, SOX4, ENSG00000220748, AL160400.1, AL133268.2, AL133268.4, H3C1, H3C2, H4C3, H1-6, ENSG00000217159, H2BC8, H2AC8, LOC101928743, BTN2A2, BTN2A3P, H2BC11, H2AC11, H4C9, ENSG00000290032, H2BC12, H2AC12, AL009179.3, H4C12, H2BC15,
H2AC15, RNU7-26P, ZNF165, AL121944.1, ZSCAN9, SCAND3, SCAND3-AS1, HCG15, ENSG00000290478, ENSG00000235290, ATAT1, DHX16, C6orf15, POLR2LP1, CCHCR1, LINC01149, NCR3, MPIG6B, TNXB, ENSG00000285085, NOTCH4, HLA-DQA2, TAP2, ENSG00000250264, HLA-DOA,
ENSG00000225463, ENSG00000289100, MIR3934, ENSG00000287089, MLN, ENSG00000271362, CYCSP55, MIR6835, SPDEF, ANKS1A, TULP1, LINC03135, ENSG00000285888, FGD2, APOBEC2, NCR2, CUL9, LINC02537, AL157371.1, LOC124901321, ENSG00000272442, SPATS1, ENSG00000237530, ENSG00000271857, ENSG00000225730,
ENSG00000164393, LOC100505985, TFAP2D, ENSG00000216775, LOC730101, MIR5685, ENSG00000217527, AL593844.1, ENSG00000230910, LOC127898563, ENSG00000237643, NDUFAB1P1, ENSG00000235174, ENSG00000229862, LOC124900219, ENSG00000219702, LINC02542, ENSG00000219604, TBX18-AS1, ENSG00000287294, ENSG00000218313, ENSG00000111850, C6orf163, ENSG00000220960, MTCYBP36,
R3HDM2P2, PREP-AS1, RPL7AP35, ENSG00000200198, RNU6-117P, AFG1L, ENSG00000227072, LINC00222, RPL37AP3, ENSG00000233908, ENSG00000286691, ENSG00000287268, ENSG00000213150, CCN6, LAMA4, LINC02541, ENSG00000289925, ENSG00000289198, ENSG00000219619, TSPYL4, ZUP1, RNU6-253P, NUS1, ENSG00000289372, ENSG00000225549,
ENSG00000272714, GJA1, ENSG00000218180, LOC124901391, FABP7, ENSG00000286299, LOC102723341, ECHDC1, ENSG00000289262, ENSG00000280155, VNN3P, SNORD101, LINC03002, ENSG00000218772, MIR548A2, ENSG00000216519, IL22RA2, ENSG00000283265, ECT2L, ENSG00000272446, LINC01625, LOC102723690, ENSG00000236822, SF3B5, LOC100420214,
ENSG00000280184, GRM1, AL138916.1, ENSG00000289851, NUP43, ENSG00000285991, AL133260.2, AL078582.1, SYNE1-AS1, LINC02840, MTRES1P1, CLDN20, NOX3, ENSG00000220347, AL355297.2, LOC100420839, MIR3692, LOC124901447, FNDC1-IT1, AL109933.5, LOC124901457, RN7SL366P, Z97205.2, AL590302.2, LOC101929297,
CCR6, AL121935.1, AL356123.1, LINC02487, AL009178.3, ENSG00000229921, ENSG00000237987, AL109924.4, AL136129.1, BX322234.2, AL049612.1, DLL1, FAM20C, ENSG00000249852, ENSG00000248767, PRKAR1B-AS2, GRIFIN, CARD11-AS1, RN7SKP130, RPL22P16, ENSG00000290673, OR10AH1P, ENSG00000273084, FSCN1, LOC107986763,
ENSG00000271526, LOC105375148, AC011287.1, AGMO, LOC105375170, SNORA63, AC003986.1, AC005082.1, AC005082.2, MIR148A, AC010719.1, ENSG00000289053, ENSG00000277966, ENSG00000277469, ENSG00000278708, RPS2P30, ENSG00000235669, LINC01176, AC005154.3, INMT, INMT-MINDY4, GHRHR, ITPRID1, ENSG00000228015, ENSG00000251802,
AC007349.3, ELMO1-AS1, TRGV10, ENSG00000289366, TRGV8, CFAP144P1, ENSG00000106540, AC004837.3, RN7SL496P, SUGCT-AS1, ENSG00000234983, PSMA2, MRPL32, ENSG00000256646, RPL18AP10, LUARIS, MIR4649, DDX56, ENSG00000289251, ENSG00000290107, AC073115.1, AC004869.2, LOC730338, LOC105375268, GS1-278J22.2,
LINC01446, SEC61G, SEC61G-DT, ENSG00000218586, ENSG00000227499, ENSG00000233028, LOC101928401, ENSG00000224484, LINC02848, AC092634.4, ENSG00000287588, ENSG00000213642, ENSG00000286456, LOC124901656, ENSG00000224172, ZNF273, ERV3-1, ENSG00000227113, ENSG00000282381, VKORC1L1, FKBP6P1, SPDYE10, MIR4284, ELN-AS1, LAT2,
CCL26, CCL24, ENSG00000290729, SSC4D, AC004921.2, ENSG00000280958, CD36, LINC03017, LINC00972, STEAP4, STEAP1, AC000058.1, AC000120.1, CHCHD4P1, AC007566.1, AC000065.1, SAMD9L, ENSG00000225898, ENSG00000278388, ENSG00000231764, SDHAF3, RPL7AP40, CYP3A5, MIR25, MIR93,
MIR106B, TAF6, CNPY4, PVRIG, SPACDR, ENSG00000289760, EPHB4, ENSG00000235926, DGAT2L7P, RPSAP46, ENSG00000288749, ENSG00000280004, MIR4467, ENSG00000270249, RASA4, NFE4, AC005070.3, ENSG00000270764, ENSG00000243193, AC073326.2, LOC107986837, ENSG00000234001, KCND2, ENSG00000227573, COX6A1P6,
LINC03043, ENSG00000186676, ENSG00000292309, LEP, RNA5SP242, RNA5SP243, OPN1SW, FLNC, LOC392787, RNA5SP244, AC016831.5, ENSG00000273297, AKR1B15, TMEM140, AC015987.1, RNU6-223P, PTN, AC078842.1, ENSG00000233951, RNU1-58P, SLC37A3, AC073878.2, MTCO1P55, ENSG00000242736, TRBD1,
TAS2R40, AC073342.2, TAS2R62P, ENSG00000290815, NOBOX, ENSG00000288997, AC092681.3, ENSG00000284048, LINC00996, AOC1, MIR671, AC005486.1, NUB1, ENSG00000290095, ENSG00000201066, ENSG00000217825, AC099552.3, EN2-DT, LOC389602, RNF32-AS1, LOC105375614, VIPR2, ENSG00000279852, AC026950.2, ENSG00000254244,
ANGPT2, AC022784.6, AC022784.2, MIR124-1, SOX7-AS1, MIR1322, TDH, LOC105379242, DEFB136, LINC00681, LINC03019, RNU6-397P, MTMR7, ENSG00000277466, AP006248.6, FGL1, AC068880.3, SLC18A1, RNA5SP257, AC023403.1, LINC02153, AC021613.1, AC103719.1, PHYHIP, AC087854.1,
AC037459.4, BIN3, AC105046.1, NKX2-6, AC012574.1, LOC124901864, MIR4287, ENSG00000253290, LOC105379342, ENSG00000253615, PNOC, ENSG00000254034, ENSG00000285601, AC131254.2, TAGLN2P2, ENSG00000279041, LOC124902062, MRPS7P1, AC124067.2, LINC01605, ENSG00000254111, AC137579.1, ENSG00000280064, GOT1L1, AC108863.2,
LOC100420944, AC009630.2, AC009630.3, ENSG00000289921, AC113133.1, MIR486-1, MIR486-2, AC027702.1, ENSG00000253884, ENSG00000255166, ASNSP1, ATP6V1G1P2, ENSG00000279881, ENSG00000233858, AC013701.2, ENSG00000289095, AC022034.3, RNU6ATAC32P, LOC105375840, XKR4-AS1, RN7SL798P, MOS, PENK, PENK-AS1, LOC101929488,
LINC01602, AC104350.1, LINC03133, AC105150.1, AC068389.1, AC113143.3, ENSG00000254120, AC120042.1, ENSG00000253555, LINC01414, ARMC1, SULF1, SLCO5A1-AS1, ENSG00000253173, RPS18P11, AC104012.1, STAU2-AS1, RNU6-1197P, ENSG00000253341, PI15, ENSG00000253712, ZFHX4, ENSG00000276673, IL7, ENSG00000285744,
LOC101927040, AC009686.2, RN7SL41P, LOC124900264, ENSG00000253760, RNU11-6P, ENSG00000253516, SLC10A5P1, ENSG00000280193, LOC100420845, ENSG00000254212, CA1, CA3, ATP6V0D2, GOLGA2P1, ENSG00000254376, MMP16, ENSG00000248231, COX6B1P6, FLJ46284, ENSG00000253945, ENSG00000253415, MRPL57P7, ENSG00000236583, ENSG00000235683,
AC018442.2, AP003472.2, ENSG00000253666, RNU6ATAC41P, AC027373.1, AP003469.3, LOC100419977, RPS12P15, AP003354.1, AC012564.1, SLC16A14P1, ANGPT1, TMEM74, TRHR, PKHD1L1, MTCO1P47, LINC01609, COLEC10, ENPP2, AC016405.1, AC090193.1, FER1L6-AS2, LOC101927588, ENSG00000250563, ENSG00000253841,
POU5F1B, LINC02912, MIR1207, RN7SKP226, LOC124902022, ENSG00000229140, AC131568.1, ADCY8, HPYR1, DNAAF11, AF230666.2, ENSG00000283197, LOC101927798, LOC101927822, AC105213.1, LOC105375781, C8orf17, ENSG00000289741, ENSG00000271959, MROH5, MIR1302-7, LINC00051, AP006547.1, SLURP2, ENSG00000283686,
PYCR3, ENSG00000181135, AC109322.2, MIR6847, MIR6848, GLIS3, SPATA6L, IGHEP2, INSL4, RLN2, ENSG00000223672, NFIB-AS1, RNU6-559P, RPS6, GLRX3P1, IFT74-AS1, EQTN, ENSG00000239792, ENSG00000223421, ENSG00000232203, BOLA3P4, SPINK4, NOL6, ENSG00000231991, SNORD121A,
ENSG00000228352, ENSG00000229207, ARID3C, SPATA31F3, MIR6852, HRCT1, ENSG00000290538, OR2AM1P, ENSG00000250850, PAX5, BX255923.1, PGM5P2, LOC107984035, ENSG00000277598, LOC124906869, ENSG00000184523, ENSG00000234042, RPL24P8, RN7SL726P, GDA, LINC01504, RORB, ENSG00000224825, ENSG00000236604, ENSG00000267559,
AL354897.1, ENSG00000289214, GAS1RR, LOC124900285, ENSG00000288968, DAPK1-IT1, ENSG00000277357, MIR4289, SHC3, ENSG00000231799, BX470209.2, LINC01501, DIRAS2, AL162585.1, ENSG00000233081, SPTLC1, SNORA84, MIR3651, MIR4670, MIR4291, ENSG00000286203, FBP2, MIR2278, MIR23B, AL161729.3,
HSD17B3, AL133477.2, AL589843.1, ENSG00000233820, ENSG00000213612, ENSG00000277828, BAAT, FKTN, FKTN-AS1, ENSG00000279609, MIR8081, RNY4P18, ZNF483, ENSG00000237073, AMBP, TNFSF15, DELEC1, LINC00474, AL137024.1, TLR4, ENSG00000285082, GSN-AS1, GGTA1, AL357936.1, OR1K1,
GPR21, CRB2, AC006450.1, LOC613206, LOC101929116, AL359091.4, AL359091.5, RNU7-171P, ENSG00000251184, DOLPP1, AL592211.2, PTGES, ENSG00000224988, ENSG00000288841, CELP, AC002101.1, LOC100130548, BX649601.1, ENSG00000232355, PPP1R26-AS1, LCN1, LINC01502, PAEPP1, ENSG00000290889, LCN9,
LOC107987142, MIR4673, MIR126, LCN15, ENSG00000213212, PTGDS, ENSG00000284341, TMEM210, ENSG00000261793, CIMIP2A, STPG3, ENSG00000233998, ENSG00000229926, MT-TF, MT-RNR1, MT-ND5, MT-TH, MT-TS2, MT-TL2, MT-TT, MT-TP, ENSG00000236017, ENSG00000228459, ZNF839P4, ENSG00000228550,
ENSG00000232111, RNU6-800P, LIMK2P1, ENSG00000227873, RAI2, ENSG00000235211, ENSG00000236187, RN7SL48P, ENSG00000275800, AL807740.1, BX088723.1, LOC124905258, PHEX, PTCHD1, VENTXP1, MAGEB10, ENSG00000233880, LANCL3, TSPAN7, LINC03053, MPC1L, NYX, ENSG00000225238, LINC01204, ENSG00000270069,
ENSG00000270499, CHST7, ENSG00000288759, AL591503.1, ENSG00000188459, ZNF630, AC244636.3, RBM3, AC115618.1, AC115618.2, ENSG00000279528, GATA1, SYP-AS1, CLCN5, GSPT2, ENSG00000228827, XAGE2, LOC107985640, GNL3L, MIR4536-2, MIR4536-1, ARHGEF9, LOC128031833, EDA2R, PJA1,
AL158069.1, OTUD6A, DGAT2L6, GJB1, ITGB1BP2, PIN4, HDAC8, ENSG00000285547, RNU6-1044P, CHIC1, NEXMIF, PBDC1, COX7B, TENT5D, CHMP1B2P, ENSG00000225715, SH3BGRL, HMGN5, POU3F4, ENSG00000279437, MIR548I4, CHM, ENSG00000271205, NAP1L3, ENSG00000231001,
DIAPH2-AS1, ENSG00000281566, TSPAN6, TRMT2B, CENPI, ENSG00000231643, ENSG00000270813, ARMCX4, GPRASP3, RAB40AL, ENSG00000224632, TCEAL5, LL0XNC01-250H12.3, TMEM31, RPL18AP14, ENSG00000230788, DNAAF6, NUP62CL, ENSG00000204053, KRT18P49, NXT2, RPL18AP15, TRPC5OS, RTL4, LHFPL1,
PLS3-AS1, KIAA1210, ENSG00000290162, ENSG00000290165, RHOXF1P2, GLUD2, MEMO1P4, ENSG00000237426, RNA5SP513, SASH3, SLC25A14, RBMX2, Z82195.3, ENSG00000227064, ENSG00000232068, PLAC1, RNU4-44P, ENSG00000236491, ENSG00000290806, ENSG00000237833, SAGE1, CT45A10, ENSG00000231513, FHL1, ENSG00000291054,
MIR504, LINC00632, SPANXB1, SLITRK4, SLITRK2, LOC105373347, MIR510, FMR1NB, EOLA1, ENSG00000241489, XRCC6P2, MAGEA4, MAGEA4-AS1, CSAG1, MAGEA12, CSAG4, LOC105373373, ENSG00000232249, TKTL1, TEX28, AC245140.1, RN7SL697P, SNORA56, ENSG00000235991, ENSG00000224978,
TRPC6P1, ENSG00000235857
